Gene list: non-canonical Wnt signaling pathway
Species: Danio rerio
Database: FishEnrichr library Phenotype GeneRIF Predicted zscore
Set type: genes predicted for the term from their co-expression with genes already linked to it

Genes (81):
ackr3b, adgra2, ajuba, akap12b, akt2, alcamb, amotl2a, arf1, bms1, boc, cdh2, cdon, cdx4, cemip2, cers2b, col18a1a, crabp2b, cxcl12b, cyp26a1, dld, dlx3b, dusp6, dvl2, efnb2b, elavl1a,
ephb4a, ephb4b, etv4, ewsr1a, fbl, fbn3, fgf3, fgfr1a, fgfr2, foxc1a, foxc1b, frem1b, fzd2, fzd7a, fzd7b, gata6, gli1, gli2a, gli2b, gpc4, gspt1l, hmcn2, id1, igf2bp1, ism1,
krt8, lama1, lamb1a, lfng, meis3, net1, nog1, notch3, nrarpa, pard6gb, pcdh18b, pes1, plod1a, prickle1b, ptch2, rad21a, rbmx, sae1, serpinh1b, sfrp1a, smarca4a, smo, snai1a, tbxta, vangl2,
vclb, wls, wnt5b, yap1, ybx1, znf503
